# cortical endoplasmic reticulum

Organism: Nakaseomyces glabratus CBS 138
Source: Gene Ontology annotations
Aspect: cellular component
Evidence codes: IEA electronic annotation

A cortical network of highly dynamic tubules that are juxtaposed to the plasma membrane and undergo ring closure and tubule-branching movements.

Genes annotated directly: located in, IEA (8):
- CAGL0G03773g
- CAGL0K05203g
- CAGL0J03674g
- CAGL0E03201g
- CAGL0I05786g
- CAGL0I00418g
- ERG11 (sterol 14-demethylase)
- CAGL0M10571g

Further genes annotated to more specific terms (1):
- KAR2 (Hsp70 family ATPase KAR2)

Identifier: GO:0032541
Synonyms: cortical ER
Parent terms: is a endoplasmic reticulum tubular network; part of cell cortex
Child terms with annotated genes: cortical endoplasmic reticulum lumen (1)
